# Currarino syndrome

Organism: Homo sapiens
Source: Alliance of Genome Resources disease annotations
Evidence codes: IAGP association of genotype and phenotype

A syndrome characterized by anorectal malformations, a presacral mass, and partial sacral agenesis with intact first sacral vertebra that has material basis in heterozygous mutation in HLXB9 on chromosome 7q36.3.

Associated genes (1):
- MNX1 (motor neuron and pancreas homeobox 1): implicated, IAGP

Identifier: DOID:0111546
Synonyms: Currarino triad
Parent terms: is a autosomal dominant disease; is a syndrome; is a syringomyelia; is a Digestive System Abnormalities
